Organism: Mus musculus
Source: TFLink, small- and large-scale evidence

Targets (12):
Mgrn1, Calb1, Gm20715, Scrt1, Cacng2, Cacng3, Grik5, Barhl1, Polr2a, Fam163b, Zfp607b, Cpne4

Transcription factor: Hira (histone cell cycle regulator)
